Clark-Baraitser syndrome
Homo sapiens, GenCC gene-disease validity submissions

Identifier: MONDO:0030914

Genes (1):
- TRIP12 (thyroid hormone receptor interactor 12): strong (autosomal dominant, Labcorp Genetics (formerly Invitae)) PMID:22028794 PMID:22542183; definitive (autosomal dominant, G2P) PMID:27848077 PMID:28251352; strong (autosomal dominant, PanelApp Australia) PMID:27848077 PMID:28251352; supportive (autosomal dominant, Orphanet) PMID:28251352
